morphogen activity
Sus scrofa, Gene Ontology annotations

Acts as a trigger for a pattern specification process when present at a specific concentration within a gradient.

Identifier: GO:0016015
Parent terms: is a receptor ligand activity
Aspect: molecular function
Evidence codes: IBA biological aspect of ancestor; IEA electronic annotation

Genes annotated directly (3):
- CER1 (cerberus 1, DAN family BMP antagonist): enables, IBA; IEA
- IHH (Indian hedgehog signaling molecule): enables, IEA
- NBL1 (NBL1, DAN family BMP antagonist): enables, IEA
